Organism: Danio rerio
Source: Alliance of Genome Resources disease annotations
Evidence codes: IEA electronic annotation

Associated genes (2):
- six1a (SIX homeobox 1a): implicated via orthology, IEA based on SIX1 (Hsa)
- six1b (SIX homeobox 1b): implicated via orthology, IEA based on SIX1 (Hsa)

Disease: autosomal dominant nonsyndromic deafness 23
An autosomal dominant nonsyndromic deafness that is characterized by prelingual onset with high frequency progressive hearing loss and has material basis in mutation in the SIX1 gene on chromosome 14q23.
Identifier: DOID:0110553
Synonyms: autosomal dominant deafness 23; AUTOSOMAL DOMINANT NONSYNDROMIC HEARING LOSS 23; deafness, autosomal dominant nonsyndromic sensorineural 23; DFNA23
Parent terms: is a autosomal dominant nonsyndromic deafness
